Disease: spermatic cord torsion
Species: Homo sapiens
Database: Alliance of Genome Resources disease annotations
Description: The twisting of the SPERMATIC CORD due to an anatomical abnormality that left the TESTIS mobile and dangling in the SCROTUM. The initial effect of testicular torsion is obstruction of venous return. Depending on the duration and degree of cord rotation, testicular symptoms range from EDEMA to interrupted arterial flow and testicular pain. If blood flow to testis is absent for 4 to 6 h, SPERMATOGENESIS may be permanently lost.
Identifier: DOID:11996
Synonyms: spermatic cord torsions; testicular torsion; testicular torsions; torsion of testicle; torsion of testicular cord; torsion of testis
Parent terms: is a testicular disease; is a male reproductive system disease
Evidence codes: IEA electronic annotation

Associated genes (2):
- CASP3 (caspase 3): marker via orthology, IEA based on Casp3 (Rno)
- GPX3 (glutathione peroxidase 3): marker via orthology, IEA based on Gpx3 (Rno)
